Organism: Mus musculus
Source: miEAA, miRTarBase mature

microRNAs (1):
mmu-miR-140-5p

microRNA set: D030056L22Rik
